# ZNF354B (zinc finger protein 354B)

Organism: Homo sapiens
Source: ChEA3 tissue library, ovary
Content: genes co-expressed with the factor in samples of this tissue

Co-expressed genes (300):
PLCG2, SACK1A, PLLP, NRSN1, PPEF2, EIF4A2, GLRX5, MTND5P26, MTND2P2, BIRC6, KLHL24, HSPE1P13, AC005086.3, RP11-277I20.2, PCMTD1, RP11-225N10.3, NDUFB1, AC003989.3, EIF1AXP2, HIPK3, AP000769.1, ATM, MTATP6P19, PHC3, ALG10B,
BLTP3A, ZBTB10, ZBTB44, KCTD12, AHR, CTB-159G17.4, RP11-1174L13.2, BNIP3P40, PATJ, ZNF800, RP11-420A21.1, NDUFAF4P4, KANSL1L, H2AC20, ZBTB41, H1-5, RP11-201O14.1, DDX6, ZNF644, RP11-330C7.3, TIA1, MTCO2P19, PHB2, RICTOR, TMEM106B,
MBOAT1, UBN2, ZNF148, SFT2D2, LPP, H4C11, RP11-211A18.1, ZNF737, VCPIP1, RP11-629O1.3, ATF7IP, PPP4R2, REST, H2AC7, RBM12B, XIAP, YIPF4, ACAP2, SESN3, SERP1, RIMBP3C, FZD3, H2BC21, MFN1, TPMTP2,
CREBRF, H4C6, RP11-629O1.4, RP11-311B14.1, TP53INP1, DPY19L4, AC104058.1, SAMD13, MACF1, H1-3, H4C4, PCMTD2, ZNF680, H2BC4, INO80D, RIF1, H3C7, SP3, VPS13C, AVL9, AC159540.14, H2BC10, ZNF292, ZNF322, PHIP,
FBXO21, KMT2C, TBL1XR1, TMEM165, ZNF626, ZNF506, FAM204CP, CTNNB1, THADA, LIN7C, ZNF627, NUDT19P4, H4C5, NDUFB4P6, EXOC4, AC024067.1, SORL1, AC069063.1, RP11-406H23.5, HSPE1P11, ZNF124, ZNF704, MTCO1P19, SKIL, ST6GAL1,
ZNF518A, PNRC1, H2BC9, OSBPL10, ZNF117, SNRK, SCAI, DENND11, APPL1, SNRPGP18, ESR1, ZBTB8OSP1, ZNF254, TNFSF10, ARL5A, ZNF91, PPP4R3B, AC002429.4, KATNBL1P5, H2AC13, H3C8, MAN1A2, PPM1A, PLXDC2, OMA1,
RP11-129G17.2, RIMBP3, EPC1, CREB1, ATP5MKP1, WASL, ZBTB37, IRF2BP2, FBXL3, HBP1, HINT1P2, MTND1P24, SELENOP, RP1-34B20.21, ZNF844, MAGT1, RP3-509L4.3, PUS7L, ARHGAP5, GOLM2, ZBTB20, ZNF543, CPNE3, ZNF451, OXR1,
MON2, H1-4, KCND2, XPO1, H4C8, TFEC, RP11-263C24.3, FNIP1, SLC33A1, RP11-351O1.4, MTND5P5, SNX13, ARPC5, DIPK2A, H2BC12, RASEF, H2BC8, RP3-520B18.1, FGD4, DENND1B, ZNF440, BNIP3P8, TCP11L2, SLC40A1, RSBN1L,
COP1, MGAT4A, H1-2, LPAR3, ZNF493, UHMK1, ARHGEF3, RP11-160A9.3, EPM2AIP1, AHNAK, H3C15, H3C14, UBR2, RP4-744I24.4, HMGN2P35, SYNE2, ZNF33A, RPS27P16, EDDM3CP, LYPD1, H2AC6, FEM1B, RP11-767L7.2, TMPRSS11GP, RP5-1050K3.3,
MORC3, ZDHHC20, PIGFP2, ZNF708, MAP3K1, CHL1, STON1, RP11-744O11.2, AP001052.1, LY75, ZKSCAN1, PRKCI, SUCO, MARCHF1, AKAP9, PARP14, H2BC7, AGO3, FRMD4B, AC019185.3, RP11-705C15.2, PARP8, ZNF678, ZNF623, H2BC6,
SPAST, PIAS2, H2AC8, RP11-184J23.2, ZMYM2, SH3YL1, TAS2R12P, ZNF460, SUMO2P14, SULF1, MRPL42, OSBPL9P5, MPP7, MOB1A, AC007790.4, H2BC5, RP11-15J10.9, TMEM87B, CP, LIFR, EIF4E3, TMEM67, RP11-241F15.3, RP11-432B6.1, SMAD2,
AC093826.1, ZNF770, CEP68, BRWD1, CD46, ZNF709, B3GALNT1, STAG2, CXCR4, H2BC18, RLIM, BMPR2, ZNF808, WDR74, PDHA1P1, NOTCH2, H2BC13, CUL5, CARF, KRIT1, PAICSP6, ZNF43, ZNF107, VPS13D, ING4
